maintenance of nucleus location
Mus musculus, Gene Ontology annotations

Any process in which the nucleus is maintained in a specific location within a cell and prevented from moving elsewhere.

Identifier: GO:0051658
Synonyms: maintenance of cell nucleus location
Parent terms: is a nucleus localization; is a maintenance of organelle location
Aspect: biological process
Evidence codes: IEA electronic annotation; ISO sequence orthology

Genes annotated directly (1):
- Sirt1 (sirtuin 1): involved in, IEA; ISO
